Transcription factor: ZNF367 (zinc finger protein 367)
Species: Homo sapiens
Database: ChEA3 tissue library, breast
Content: genes co-expressed with the factor in samples of this tissue

Co-expressed genes (300):
DCK, VAMP7, PARPBP, DCLRE1A, KIAA1586, NCAPG2, IPO11, NXT2, MASTL, MCM6, LMNB1, RPA1, SSX2IP, CAAP1, NEDD1, KIF2A, ANKRD28, PRIM1, SLF1, PLK4, TMPO, OIP5, CENPI, C18orf54, HAT1,
POLE3, ERCC6L, WDHD1, MOB1A, CENPN, RAB8A, MTPN, DNAJC9, LZIC, LIN54, UBL4A, GET1, MED12L, MCM2, TTK, TMX1, STIL, CIP2A, ARL6IP6, KIF23, RMI1, PRC1, ARMC8, CKAP2, VBP1,
CENPU, BEX3, GON7, SKA3, RNF138, DNA2, PRIMPOL, DLGAP5, PGRMC1, PCNP, KIF11, COQ2, ELOVL7, RAD54B, AURKA, MSH2, BUB1, SAXO6, DEPDC1, ASF1B, MZT1, CGGBP1, CCNA2, LRR1, H3C10,
RFC3, VRK1, CCNB1, SUSD1, C3orf38, RRM2, CENPO, CEP55, MKKS, TEC, CGRRF1, COPS4, ATE1, BLOC1S5, SKA2, ZNF887P, MAGOHB, SETD9, RACGAP1, CDK2, RHOF, DEPDC1B, HASPIN, ASF1A, TBPL1,
LYSMD3, NT5C3A, FANCI, CTD-2021K4.1, KIF4A, POLE2, MCM3, CDK1, MICU1, H4C9, SNRNP40, PCGF5, KIF20A, CSE1L, NEIL3, DIMT1, THAP11, BARD1, XRCC4, NCAPH, PAIP2, POLA1, KIF15, NDUFAF4, RPA2,
CENPQ, PRUNE1, E2F8, H2AZ1, ALG10, SWI5, XK, C6orf62, RPAP3, H2AC6, PRIM2, SUMO3, H2BC12L, SAE1, KIF20B, CYREN, BLM, USP39, HTATSF1P2, ARHGAP11A, TPX2, NUDCD1, CAPZA1, MBNL3, CENPK,
AC093616.4, CCT6A2P, PCMT1, UIMC1, NUDT21, ZFAND1, FEN1, SEPTIN7, SLC35G1, FIGNL1, CDKN3, PIP4P2, SLBP, NRGN, PDCD10, H3P16, CHD1L, SENP1, RAD18, SMC2, TXNL4B, MCM4, TCF19, UBE2C, CDYL,
SACK1D, MSH6, GINS1, MSANTD3-TMEFF1, C4orf46, NCOA4, BORA, TTC33, H2BC9, MAD2L1, FARS2, NCBP1, RGS10, ARHGAP18, TDP1, RRM2P3, ABCC4, ZNF718, CKS2, MLH3, KIF14, FBXO5, DCUN1D1, OPA1, UNG,
RFESD, KIF2C, RCHY1, ATPSCKMT, PIP4K2A, PABIR2, ZBTB14, HMGN2, CATSPER1, P2RY12, AZIN1, MAD2L1BP, HJURP, RAB28, CDC25C, GMPR, PPBPP2, RFWD3, SH3BGRL2, RP11-1180F24.1, POLQ, ACRBP, OR2B6, LYPLAL1, CXCR2P1,
PF4, RAB37, ZWINT, SLC25A15, PSRC1, COMMD10, VDAC3, POC1B-GALNT4, SUPT16H, AC007906.1, GNG11, PPP6C, RAB27B, PRTFDC1, NAT8B, ALOX12, LY6G6F, MORC1, TOPBP1, MSANTD3, GP1BA, AL078584.1, TRIM40, ENKUR, NAP1L1,
H4C15, ACP1, HSPA14, CFAP161, NT5M, ANLN, RP11-578F21.9, TLK1, PTP4A2P2, CLEC1B, MAPRE1, EFHC2, GAS2L3, TMEM60, GMNN, RAB4A, UHRF1, CSTF2, SUV39H1, CMTM5, USP1, RP13-512J5.1, RGS18, AC006116.27, ARMCX6,
KIFC1, PMS2P4, HMGB2, GLE1, RP11-756P10.3, PTCRA, CENPA, GPN3, GNG8, SMC4, NFE2, RP3-370M22.8, TREML1, SVBP, PPP2R3C, FAM81B, FRMD3, WDR44, TDP2, PPBP, PHTF2, ZMYND12, PCNA, MAP3K7CL, CCSAP
